ER Quality Control Compartment (ERQC)
Rattus norvegicus, Reactome, Enrichment Map gene sets

Identifier: 10185853
Note: members projected from human orthologs

Genes (4):
- Rps27a (ribosomal protein S27a)
- Ubb (ubiquitin B)
- Ubbl1 (ubiquitin B like 1)
- Ubc (ubiquitin C)
